Organism: Mus musculus
Source: Rat Genome Database disease ontology annotations
Evidence codes: IAGP association of genotype and phenotype; ISO sequence orthology

Genes annotated directly (1):
- Pomt1 (protein-O-mannosyltransferase 1): IAGP from MouseDO; ISO from OMIM; ISO from ClinVar PMID:12369018

Genes annotated directly: IAGP from MouseDO (5):
- B4gat1 (beta-1,4-glucuronyltransferase 1)
- Fkrp (fukutin related protein)
- Fktn (fukutin)
- Large1 (LARGE xylosyl- and glucuronyltransferase 1)
- Pomgnt1 (protein O-linked mannose beta 1,2-N-acetylglucosaminyltransferase)

Disease: muscular dystrophy-dystroglycanopathy type B1
A congenital muscular dystrophy characterized by muscle weakness, cognitive impairment and brain abnormalities and has material basis in mutation to the POMT1 gene that encodes O-mannosyltransferase.
Identifier: DOID:0050588
Synonyms: CMD due to dystroglycanopathy; congenital muscular dystrophy-dystroglycanopathy with impaired intellectual development, type B1; congenital muscular dystrophy, POMT1-related; MDDGB1; MUSCULAR DYSTROPHY-DYSTROGLYCANOPATHY (CONGENITAL WITH IMPAIRED INTELLECTUAL DEVELOPMENT), TYPE B, 1; muscular dystrophy-dystroglycanopathy (congenital with impaired intellectual impairment), type B, 1
Parent terms: is a autosomal recessive disease; is a muscular dystrophy-dystroglycanopathy type B; is a intellectual disability
